Gene set: intermediate stratum of r1BL
Species: Mus musculus
Database: Enrichr library Allen Brain Atlas
Set type: genes expressed above or below the brain average in a brain structure
Resource: http://www.brain-map.org/

Up-regulated or higher (300):
Slc31a1, Maoa, Slc16a3, Ldlr, Mak16, Rpp30, Dnpep, Alppl2, Kcnj1, Wwox, Rassf6, Tmem80, Ebpl, Timm10, Dock11, Arhgef18, Ccdc110, Slc6a2, C2ORF76, Tbc1d8b, Ubr1, Yif1b, Igsf10, Tmem19, TPD52L3,
Ptov1, Spsb2, Siah3, Clec12b, Crppa, Plin3, LOC390937, S100a9, Pdcl3, Nenf, Npnt, C10ORF76, Crygn, Tmem86b, Katnip, Engase, Plcxd3, Prr5l, Enox2, Vac14, Clpb, Fignl1, S100a10, Mtrr, Agmat,
Scn9a, Atad2b, Abcc12, Ppp2r2d, Spaca3, Lrsam1, Chtf18, Irx4, Igsf5, Tmem71, Hsd17b2, Srpra, Sv2c, S100b, Ruvbl2, Sncg, Nhlh2, Il1rl1, Bcl2l13, Nsmaf, Gfra4, Lgr4, Unc5cl, G0s2, Ucn3,
Hepacam2, Vmo1, Mmp14, Ctsw, Prdx2, Tnfrsf17, Stk31, Gfus, Crebl2, Lrrc27, Slc18a3, Leng1, Kash5, TAS2R60, Cryba1, C11ORF52, Mto1, Mvk, Ehd4, Iars2, C19ORF81, Pcgf5, Mab21l1, Fen1, Reg3a,
Sall1, Gsdmd, Cdv3, Serpine1, Ppl, Gjd3, Cngb3, G6pc2, Ufsp2, Dipk1a, Dach2, Tnni3, Usp6nl, P2rx5, Casp14, P2rx3, Tshr, Esyt1, Gulp1, Slc19a3, Mettl21a, Calcr, Or51f2, Krt14, Adamts2,
En1, Surf2, Nsdhl, KIAA0430, Gimap6, Mrpl41, Fabp5, Clcn6, Ttc23l, Hectd3, Tnfsf14, Mrpl21, Ube2u, Apoh, Ddc, Lyzl4, Rps18, Sc5d, Dtx3l, Aktip, Arrdc5, Exd1, Or51i2, Calcb, Tonsl,
Heatr5a, Rraga, Mmp13, Awat2, Ndufab1, Idi1, Arrdc1, Plxna1, Gnmt, Kpna2, Aspscr1, Plin5, Krt16, Pxmp4, Hycc1, Pdcd11, Fchsd2, Tsku, Agpat3, Gsdme, Pip, Erich1, Pgm3, Suv39h2, Ifrd2,
Ppil3, Kcng2, Dmrt3, Zfand2a, Icam4, Arhgef10, Nfkbib, Or1n2, Ankk1, Chic2, Nkain4, Fyttd1, Ctse, Taf5, CYHR1, Lsm5, Retsat, Vegfd, Sec23a, Or51i1, Syt15, Mthfd1l, Eya3, Nox3, Cdkn2a,
D2hgdh, Psmd5, Ttc9c, Alg2, Tecta, ACSM2A, Ubxn8, Kif16b, Cnot6, Abcc6, Mcam, Itsn2, Rac3, Ahnak, Fkbp11, Ell3, Trim39, Cldn18, Ptger2, P2ry2, Det1, Upp2, Paqr3, C11ORF49, Rpl37,
Kcnk9, Golt1a, Scgb3a1, Nkain3, Mogs, Glra4, Rnaseh2a, Vwa1, Rab8a, C9orf72, Als2cl, Vsx1, Slc4a9, Bche, Tmigd1, Pms1, Ppef1, Fa2h, Slc9d1, Abca1, Wnt6, Nrg4, Obi1, Lrrtm2, Traf1,
Bpifb6, Skap2, Actbl2, Tuft1, Rfk, Kcnq4, Trim36, Or4b1, Col14a1, Slc29a2, Dennd1b, Tmem81, Slc10a4, Rassf5, Lrrc10, Gpsm1, Lox, Ca1, Ovgp1, Tulp4, Atm, Stat2, Batf, Atic, Nipbl,
Tff3, Tubb4a, Shisal2b, Armcx6, Galk1, Cdx4, Lix1, Lipm, Sgca, DYNLT1, Nup42, Wdr64, ZNF420, Hjurp, Npas1, Lrrc69, RNF113A, Eef1akmt2, Pafah1b3, Zfp30, Kdm2b, Scamp1, Dtx1, Dbh, Klhl1

Down-regulated or lower (300):
Abhd15 Abl2 Acap2 Acss1 Acvr1c Adam20 Adamts12 Adamtsl1 Adra2b Alkbh8 Alpk3 Alx1 Ang Ankrd34a Ap4m1 Aqr Arhgap20 Arid5a Arl4a Arx Atf5 Bahcc1 Bhlhe40 Bmp4 Bsx
C10ORF62 C11ORF84 C12ORF29 C16ORF52 C1QTNF9B C20ORF173 C2ORF82 C4ORF51 C9ORF131 C9ORF40 Calb1 Cblc Ccdc86 Ccng1 Cd109 Cd300lb Cfap65 Chac2 Cinp Clec4g Cnot6l Cnot8 Cntnap3 Col19a1 Col27a1
Cpa3 Cradd Cst11 Cstf3 Cxcl14 Cyb5r2 Cybb Cyp17a1 Cyp1a1 Cyp26a1 Dagla Dbx2 Dennd10 Dhtkd1 Hrh2 Dlgap1 Dmbx1 Dmrtb1 Dnali1 Dpy19l3 Dsc3 Dusp6 Dydc2 Dytn E2f5
Eef2kmt Egln1 Ehd2 Epor Erbin Ercc8 Ext2 Fam110d Fbxo36 FCGR1A Fjx1 Fkbp10 Fktn Foxc1 Foxg1 Foxj2 Foxl1 Fras1 Galnt14 Garnl3 Gas2l3 Gbp7 Gemin4 Gk Gldc
Gna14 Gng10 Gpatch8 Gpr33 Grtp1 Gsc2 Gstm2 Gtpbp1 H2ac15 Hacd4 Hes1 Hivep2 Hmgb4 Hnrnpf Hpx Hscb Hsd17b14 Hspa1l Igsf21 Il6ra Iqcf1 Irf5 Isx Itga1 Kcng3
Kcnk7 Kdm6a Kl Klf4 Klhl21 Klhl3 Klk4 Krtcap3 L3mbtl3 Lama4 Lhx2 Lin9 Llgl2 LOC102288414 Lrrc15 Lrtm1 Lypd4 Mad2l2 Man1c1 Map4k1 Mapk4 Marchf4 Mfge8 Mixl1 Mlf1
Mtnr1b Mtx2 Myl12b Myo9b Ndst1 Nek11 Nppc Npy Nrarp Nt5c2 Nt5dc3 Nt5m Oip5 Id3 Or51d1 Or6k2 Osbpl1a Otud6a Oxnad1 P2ry1 P3h3 Pag1 Pard6b Pbx1 Pcdh8
Pcdhga10 Pcdhga11 Pcdhga7 Pcdhgb6 Pcdhgc3 Pcsk4 Pdx1 Pef1 Pex11a Piwil4 Plcb2 Plk5 Pnliprp2 Polq Pou4f3 Ppm1d Ppp1r16a Prdm14 Prelid2 Prf1 Prg2 Psmd8 Psme3ip1 Psmg3 Ptcra
Ptpn4 Ralgapb Ramp1 Rasal3 Rbm44 Rc3h1 Rdh5 Reln Rfx3 Rgs12 Rhobtb2 Cck Rln1 Rmnd5b Ror2 Rorb Rpp21 Rpp40 Rtl6 Rtn4rl1 Rtp2 Runx1 Ryr1 Sec63 Setdb1
Sh2d7 Shmt1 Slc10a1 Slc16a13 Slc17a4 Gda Slc25a29 Slc35f4 Slc37a1 Slc39a1 Slc71a2 SLCO6A1 Slpi Slurp1 Smagp Smpd3 Smtn Smtnl2 Snapc2 Snx33 Spam1 Spata25 Stk32b Stxbp2 Susd5
Sypl2 Syt10 Taar5 Taf12 Tbata Tbc1d21 Tbx10 Tceanc Tdo2 Tfap2e Tg Tgfb1 Thrb Tlcd2 Tlr9 Tmem107 Tmem114 Tmem54 Tmem89 Tnfaip8 Tnfsf18 Trim11 Trip13 Tsga13 TTC30A
Ttll6 Ttr Tulp3 Txndc2 Ubl4a Uchl5 Ucma UGT2B7 Unc5c Utp15 Vax1 Vil1 Vit Wbp2nl Wdr86 Wt1 Wtip Zbtb22 Zbtb7b Zfp182 Zfp579 Zfp628 Zfp786 Zfp879 ZNF7
